phosphorus metabolism disease
Mus musculus, Alliance of Genome Resources disease annotations

Disorders in the processing of phosphorus in the body: its absorption, transport, storage, and utilization.

Identifier: DOID:2485
Synonyms: disorder of phosphorus metabolism; phosphorus disorder; phosphorus metabolism disorder
Parent terms: is a disease of metabolism; is a mineral metabolism disease
Child terms with annotated genes: hypophosphatemia (13); hyperphosphatemia (5); hyperphosphatasia with impaired intellectual development syndrome (6)
Evidence codes: IEA electronic annotation

Associated genes (1):
- Pth (parathyroid hormone): marker via orthology, IEA based on Pth (Rno)

Further genes annotated to more specific terms (22):
- Nherf4 (NHERF family PDZ scaffold protein 4)
- Pigv (phosphatidylinositol glycan anchor biosynthesis, class V)
- Pdzk1 (PDZ domain containing 1)
- Slc34a1 (solute carrier family 34 (sodium phosphate), member 1)
- Phex (phosphate regulating endopeptidase homolog, X-linked)
- Pgap2 (post-GPI attachment to proteins 2)
- Pigo (phosphatidylinositol glycan anchor biosynthesis, class O)
- Nherf1 (NHERF family PDZ scaffold protein 1)
- Dmp1 (dentin matrix protein 1)
- Pigw (phosphatidylinositol glycan anchor biosynthesis, class W)
- Fgf23 (fibroblast growth factor 23)
- Galnt3 (polypeptide N-acetylgalactosaminyltransferase 3)
- Fgf2 (fibroblast growth factor 2)
- Golgb1 (golgin B1)
- Clcn5 (chloride channel, voltage-sensitive 5)
- Pigyl (phosphatidylinositol glycan anchor biosynthesis, class Y-like)
- Kl (klotho)
- Nherf2 (NHERF family PDZ scaffold protein 2)
- Pgap3 (post-GPI attachment to proteins 3)
- Slc34a3 (solute carrier family 34 (sodium phosphate), member 3)
- Gy (gyro deletion region)
- Fam20c (FAM20C, golgi associated secretory pathway kinase)
